histone acetyltransferase complex
Canis lupus familiaris, Gene Ontology annotations

A protein complex that possesses histone acetyltransferase activity.

Identifier: GO:0000123
Synonyms: histone acetylase complex
Parent terms: is a protein acetyltransferase complex; part of chromatin
Child terms with annotated genes: SAGA-type complex (35); H3 histone acetyltransferase complex (8); H4 histone acetyltransferase complex (35)
Aspect: cellular component
Evidence codes: IBA biological aspect of ancestor; IEA electronic annotation

Genes annotated directly (3):
- CREBBP (CREB binding protein): part of, IEA; IBA
- EP300 (E1A binding protein p300): part of, IEA; IBA
- JADE2 (jade family PHD finger 2): part of, IBA; IEA

Genes annotated directly: part of, IEA (20):
BRPF1 BRPF3 HCFC1 ING5 JADE1 JADE3 KANSL1 KANSL1L KANSL2 KAT2A KAT2B KAT7 KAT8 MEAF6 MORF4L1 MORF4L2 MSL3 OGT PHF20 TAF5L

Further genes annotated to more specific terms (58):
A0A8I3N4M9 A0A8I3NBW8 A0A8I3NWS9 A0A8I3PPJ5 A0A8I3QBV3 A0A8I3QYB4 A0A8I3RZF2 A0A8I3S383 ACTBL2 ACTG1 ACTL6B ACTL8 ATF2 ATXN7L3 BRD8 DMAP1 DR1 ENY2 EP400 EPC1 EPC2 ING3 KANSL3 KAT14 KAT5
KAT6A KAT6B LOC100688271 MBIP MBTD1 MCRS1 MRGBP MSL1 MSL2 PHF20L1 POLE4 RUVBL1 RUVBL2 SGF29 SUPT20H SUPT3H SUPT7L TADA1 TADA2A TADA2B TADA3 TAF10 TAF12 TAF4 TAF5
TAF6 TAF6L TAF7 TAF9 TAF9B TRRAP VPS72 YEATS2
